actin cortical patch organization
Canis lupus familiaris, Gene Ontology annotations

A process that is carried out at the cellular level and results in the assembly, arrangement of constituent parts, or disassembly of an actin cortical patch, a discrete actin-containing structure found at the plasma membrane in cells, at sites of endocytosis.

Identifier: GO:0044396
Synonyms: actin cortical patch organisation
Parent terms: is a cellular component organization; part of cortical actin cytoskeleton organization
Aspect: biological process
Evidence codes: IBA biological aspect of ancestor

Genes annotated directly (1):
- ACTR3B (actin related protein 3B): involved in, IBA
